Disease: severe nonproliferative diabetic retinopathy
Species: Rattus norvegicus
Database: Alliance of Genome Resources disease annotations
Identifier: DOID:8946
Synonyms: high risk non proliferative diabetic retinopathy; severe NPDR
Parent terms: is a background diabetic retinopathy
Evidence codes: IEA electronic annotation

Associated genes (1):
- Pdgfrb (platelet derived growth factor receptor beta): implicated via orthology, IEA based on Pdgfrb (Mmu)
